GO term: postsynaptic neurotransmitter receptor diffusion trapping
Species: Mus musculus
Database: Gene Ontology annotations
Description: The process by which diffusing neurotransmitter receptor becomes trapped at the postsynaptic specialization membrane. This is typically due to interaction with components of the post-synaptic specialization.
Identifier: GO:0098970
Parent terms: is a receptor localization to synapse; is a regulation of postsynaptic membrane neurotransmitter receptor levels; is a neurotransmitter receptor diffusion trapping
Aspect: biological process
Evidence codes: IBA biological aspect of ancestor; IDA direct assay; IEA electronic annotation; IMP mutant phenotype; ISO sequence orthology

Genes annotated directly (3):
- Cacng2 (calcium channel, voltage-dependent, gamma subunit 2): involved in, IDA (occurs in glutamatergic synapse; occurs in hippocampal formation) PMID:17329211; IMP (occurs in glutamatergic synapse; occurs in hippocampal formation) PMID:17329211; IBA
- Shisa6 (shisa family member 6): involved in, IDA (occurs in glutamatergic synapse; occurs in hippocampal formation) PMID:26931375; IMP (occurs in glutamatergic synapse; occurs in hippocampal formation) PMID:26931375
- Slc12a5 (solute carrier family 12, member 5): involved in, ISO; IEA

Genes annotated directly: involved in, IBA (5):
- Cacng3 (calcium channel, voltage-dependent, gamma subunit 3)
- Cacng4 (calcium channel, voltage-dependent, gamma subunit 4)
- Cacng5 (calcium channel, voltage-dependent, gamma subunit 5)
- Cacng7 (calcium channel, voltage-dependent, gamma subunit 7)
- Cacng8 (calcium channel, voltage-dependent, gamma subunit 8)
